AKT-mediated inactivation of FOXO1A
Homo sapiens, miEAA, miRPathDB Reactome mature

microRNAs (8):
- hsa-miR-184
- hsa-miR-29b-3p
- hsa-miR-143-3p
- hsa-miR-126-3p
- hsa-miR-29a-3p
- hsa-miR-708-5p
- hsa-miR-29c-3p
- hsa-miR-222-3p
